microRNA set: PAK3
Species: Homo sapiens
Database: miEAA, miRTarBase mature

microRNAs (36):
hsa-miR-101-3p hsa-miR-6832-5p hsa-miR-8063 hsa-miR-6890-5p hsa-miR-4698 hsa-miR-7109-3p hsa-miR-506-3p hsa-miR-7-1-3p hsa-miR-4684-5p hsa-miR-335-5p hsa-miR-124-3p hsa-miR-2278 hsa-miR-6744-3p hsa-miR-3074-3p hsa-miR-4723-3p hsa-miR-4753-5p hsa-miR-2116-3p hsa-miR-411-5p hsa-miR-6758-3p hsa-miR-4762-5p hsa-miR-6769b-3p hsa-miR-6877-3p hsa-miR-7-2-3p hsa-miR-6855-5p hsa-miR-3613-3p
hsa-miR-4781-3p hsa-miR-582-5p hsa-miR-6819-3p hsa-miR-3183 hsa-miR-3149 hsa-miR-150-5p hsa-miR-4757-5p hsa-miR-3170 hsa-miR-532-3p hsa-miR-4713-5p hsa-miR-193b-5p
